Regulator: TMF1 (TATA element modulatory factor 1)
Species: Homo sapiens
Database: RegNetwork

Targets (5):
AR GFI1B RAB6A SMARCA4 FER
